Phenotype: muscle cell of abdominal 4 dorsal oblique muscle 3
Species: Drosophila melanogaster
Database: FlyBase phenotype annotations (phenotypic class, or the anatomical structure affected)
Description: Any muscle cell (FBbt:00005074) that is part of some abdominal 4 dorsal oblique muscle 3 (FBbt:00058599).
Identifier: FBbt:00000786
Synonyms: A4 DO3 cell
Parent terms: is a muscle cell of A1-7 dorsal oblique muscle 3; is a abdominal 4 dorsal oblique muscle cell; part of abdominal 4 dorsal oblique muscle 3

Genes whose perturbation gives this phenotype (2):
- ab (abrupt): ab<clu3> PMID:7498790; ab<clu-1> PMID:7498790; ab<G5> PMID:7498790; 2 more
- rho (rhomboid): rho<5> PMID:2110920
